THRSP (Homo sapiens): relations recorded in curated interaction databases

THRSP interacts with ACACA (BioGRID) [PMID 33961781]; ACACB (BioGRID) [PMID 33961781]; ADNP (BioGRID) [PMID 33961781]; AKT1 (IntAct/BioGRID) [PMID 25640309]; AURKA (IntAct/BioGRID) [PMID 25640309]; BAG4 (IntAct/BioGRID) [PMID 25640309]; BCAR3 (IntAct/BioGRID) [PMID 25640309]; BRMS1 (IntAct/BioGRID) [PMID 25640309]; BTBD1 (BioGRID) [PMID 33961781]; CARM1 (BioGRID) [PMID 33961781]; CDC16 (BioGRID) [PMID 33961781]; CDC27 (BioGRID) [PMID 33961781]; CDH1 (IntAct) [PMID 25640309]; CHD4 (BioGRID) [PMID 33961781]; CNOT11 (BioGRID) [PMID 33961781]; CNOT2 (BioGRID) [PMID 33961781]; CNOT6 (BioGRID) [PMID 33961781]; CNOT9 (BioGRID) [PMID 33961781]; EIF4G3 (BioGRID) [PMID 33961781]; ERBB2 (IntAct/BioGRID) [PMID 25640309]; FGFR4 (IntAct/BioGRID) [PMID 25640309]; FZR1 (BioGRID) [PMID 25640309]; GAPVD1 (BioGRID) [PMID 33961781]; GATAD2A (BioGRID) [PMID 33961781]; GATAD2B (BioGRID) [PMID 33961781].
THRSP interacts with HMMR (IntAct/BioGRID) [PMID 25640309]; IGF1R (IntAct/BioGRID) [PMID 25640309]; INCA1 (IntAct/BioGRID) [PMID 32296183]; INPPL1 (BioGRID) [PMID 33961781]; KAT14 (BioGRID) [PMID 33961781]; KDM3B (BioGRID) [PMID 33961781]; KRAS (IntAct/BioGRID) [PMID 25640309]; LCN8 (BioGRID) [PMID 33961781]; LSP1 (IntAct/BioGRID) [PMID 25640309]; MBD3 (BioGRID) [PMID 33961781]; MBIP (BioGRID) [PMID 33961781]; MID1IP1 (BioGRID) [PMID 33961781]; MPP2 (BioGRID) [PMID 33961781]; MTA1 (BioGRID) [PMID 33961781]; MTA3 (BioGRID) [PMID 33961781]; NAPG (BioGRID) [PMID 33961781]; PALB2 (IntAct/BioGRID) [PMID 25640309]; PALS2 (BioGRID) [PMID 33961781]; PARP1 (IntAct/BioGRID) [PMID 25640309]; PIK3CA (IntAct/BioGRID) [PMID 25640309]; PPP1R12A (BioGRID) [PMID 33961781]; PRC1 (BioGRID) [PMID 33961781]; PTPN1 (IntAct/BioGRID) [PMID 25640309]; RB1CC1 (IntAct/BioGRID) [PMID 25640309]; SCAF8 (BioGRID) [PMID 33961781].
THRSP interacts with SH3BP1 (BioGRID) [PMID 33961781]; SMAD4 (IntAct/BioGRID) [PMID 25640309]; STK11 (IntAct/BioGRID) [PMID 25640309]; TEPSIN (IntAct/BioGRID) [PMID 32296183]; TGFB1 (IntAct/BioGRID) [PMID 25640309]; TGFBRAP1 (BioGRID) [PMID 33961781]; TRIM33 (BioGRID) [PMID 33961781]; TSG101 (IntAct/BioGRID) [PMID 25640309]; UBE2D1 (BioGRID) [PMID 33961781]; VPS11 (BioGRID) [PMID 33961781]; VTI1B (BioGRID) [PMID 33961781]; WT1 (IntAct/BioGRID) [PMID 25640309]; YEATS2 (BioGRID) [PMID 33961781]; ZMYND12 (IntAct/BioGRID) [PMID 32296183]; ZZZ3 (BioGRID) [PMID 33961781].